microRNA set: deaminase activity (GO:0019239)
Species: Homo sapiens
Database: miEAA, GO Annotations indirect mature

microRNAs (6):
hsa-miR-140-5p, hsa-miR-15a-5p, hsa-miR-16-5p, hsa-miR-375-3p, hsa-miR-484, hsa-miR-98-5p
